Curated Gene Ontology annotations of one organism
Evidence codes: ISS sequence or structural similarity

mitochondrial inner membrane (cellular component, GO:0005743)
- MT-CYB (Cytochrome b): located in, ISS

Organism: Perognathus longimembris
